PMC6547541-13059 2019 1713 MOESM2 ESM.xlsx-Betw DN-Unnamed 22
Homo sapiens, Enrichr library Rummagene signatures

Study: PMC6547541
Set type: gene sets mined from supplementary tables of open-access papers
Resource: https://rummagene.com/

Labelled down (333):
MYO1C, ITGB6, ELK3, ERG, PRLR, RAB6A, CTDSP1, ZNF207, PIWIL2, HNRNPCL1, TAF11, ZNF219, SOD2, TANK, PLCB4, SAP18, NUP85, MYD88, HNRNPCL2, NFKB2, RBM15B, CAMKK2, MAN2B1, LUC7L2, SZT2,
SETD7, SRSF8, USP16, PTPN22, HAMP, GRIN2A, POU6F2, CCT2, POLD4, HSF1, MAP3K5, CDK9, PRKAR1A, TCIRG1, SLC16A9, SRPK1, PPRC1, IRAK1, TAF6, E2F1, SNRNP70, TRPV4, POLDIP3, CX3CL1, MMP11,
TUBB4A, DNM2, CTNNA2, SFRP5, RPS23, DDX12P, MTA2, FEV, MPV17L2, HNRNPCL4, MAN1B1, IGF2, FARSA, NAA60, SAFB, PRDM16, H1-2, PPM1G, CRK, IFITM1, HGS, ZNF593, RAB27A, MAGED2, JUP,
INPPL1, IRF7, PSMB10, PIM1, PKHD1, SMAD1, NME2P1, ERH, TBL1Y, HNRNPAB, DIDO1, CAMK1, IFITM3, SLC9A1, RAB11B, SKIC2, PIR, TRAF7, FHL3, LSM14A, RBM14, YDJC, HMGA1, SEPHS2, WDR1,
TRIM38, C4B_2, NRM, SFPQ, PRRX1, CAMK2B, SUPT4H1, PIH1D1, INSM1, PINK1, RASD1, SAFB2, DACH2, NR5A2, NAALADL2, GHSR, MECR, SYNPO, SMARCD1, LMO4, NFYC, MCM3, PYHIN1, CTHRC1, DDX11L8,
TADA3, PTRH2, MYBBP1A, PGD, SELENOT, MED15, PRKRA, PSMD7, GTF2IRD1, PCSK1, BUD23, CC2D1A, PARP10, TNIP1, HSPA8, ZNF710, CCNE1, POLR2H, ERF, SDF2, NUCLEOLIN, NME1-NME2, TRIM25, SSU72, PROSER1,
SPOP, EXOSC5, CTNND1, FKBP8, PSMD3, HNRNPR, SNCA, RAB6C, RALA, ESRP2, SHROOM3, RPS2, CDH13, CHN1, RBM14-RBM4, SCRT1, NR1H4, TRADD, SIGMAR1, MGP, LAMA2, MPZL1, SLC4A2, RBM39, HNRNPUL1,
DDX25, DVL3, SNX6, NSD3, EBPL, SPPL3, NOTCH3, TCF3, ZNF444, CHMP1A, NPNT, OTUD7B, DPP6, MUC1, EIF4E2, WWC1, RNF40, MED1, NR1H2, SREBF2, RALY, BMP5, TCIM, ETS1, E2F7,
NSG2, NFE2L2, ZC3H12A, EIF4G1, POLD1, MICAL2, TTLL3, TRIM9, NFKBIB, MKNK2, GATA2, C4B, KCNS3, LEPR, TRIM32, FDX1, LMNA, MATR3, TP53INP2, DDX5, HMG20B, CHPT1, NFKBIL1, POLR2A, UBA7,
C4A, KHSRP, ESR1, CDC6, LDHA, CAVIN1, CTNNBIP1, TAPBP, CIC, ZNF704, SCRT2, TGIF1, PRRC2A, KCNH1, RNF25, TFE3, SKP1, PBX1, THOC5, HIF1A, PLA2G10, TICAM1, WDR5, ZMIZ2, PIEZO1,
YAP1, F2RL1, MRTFA, PAWR, PNRC1, GGNBP2, EDC3, VPS72, NME2, EIF4H, YWHAQ, C1QTNF1, PSMD2, SMO, JUN, ESRRA, GRB2, TMEM203, BCL3, TBL1X, SEMA3E, ZBTB7A, TMEM45B, CDC37, SMARCB1,
OLFM1, RTF1, MECP2, SSB, RELA, RNF144A, RAB2A, SLC22A16, SMG5, SRSF9, SIX2, OVOL1, TTYH3, ZNF205, MNDA, MMP2, EIF4E1B, HNRNPC, HIRA, MSX2, ZBTB45, KCNA3, RUVBL2, SMARCA4, CXXC5,
TGIF2, SMAD6, EGLN2, SMARCC1, ETHE1, RUNX1, IARS1, MED12, NUP88, FZD2, ERBB2, CDX2, TAGLN3, MORF4L2, PIP4P2, HAP1, KLHDC8A, REL, SAV1, SLC12A7, RHOG, YTHDF2, GSPT1, IRF5, XRCC6,
KARS1, DDX11, NEUROD1, HCFC1, HSBP1, USP11, RAB6D, ZNF524
